Organism: Homo sapiens
Source: KEA3, The Kinase Library library
Content: substrates predicted from peptide-array kinase motifs

Predicted substrates (829):
TATDN2 AHNAK SAMSN1 NUMA1 PLK1 SORBS2 GABRB1 APTX ALPK3 MAN2C1 GON4L PREP SYTL1 CYTH2 SF1 PYGM DGKZ CASR PPP2R5D CBX5 MAP3K11 ZNF687 PPHLN1 DDX23 NOPCHAP1
PLK3 MLLT3 OBSCN PRKAG2 RARA MAP7D1 MIDEAS CHD1 SYNE4 KIF14 CDK13 PLXDC2 PML KIF7 DOT1L JPH1 CGB3 ATP10D AKAP12 CDK11A HERC1 CDKN1B NFATC2 WASHC2C PREX1
POLR3C CLASP1 SMARCC1 BNIP3 GUCA1B RARG IWS1 HPS5 TASOR BEGAIN SEPTIN1 ZFP91 LYL1 SUN2 SRSF12 UBE2O GAS2L1 SEC23A VPS50 LARP4B PPM1H NELFE PLPP7 MYH15 LYAR
MCOLN1 MPIG6B SENP2 RAP1B KCNN2 MAPKAP1 CAMK2G SBNO1 KCNK2 MDM2 MLPH SUN1 LARP1 SGPP1 BOD1L1 RACGAP1 SMCHD1 BICDL2 RRAD ZFR SLA2 EI24 CD163L1 COMMD3-BMI1 PDE3A
MARCKSL1 VANGL1 RPS3A KIFAP3 SASH3 ERRFI1 GLI2 TERF2IP CAAP1 POU3F2 ELF3 FBXO42 SYT6 KCNK9 KCNAB2 TACC2 AKNA KIAA1671 USP34 XIRP2 ARHGEF7 IRF2BP2 LRRC47 ARID4B FGF2
PPP1R12C KRTCAP3 PCGF2 GABRB3 NUFIP2 SMARCAD1 ATR RNF217 ANKS1A CARMIL2 PBRM1 RBM10 PELI1 PNKP STK24 PHC2 CRACDL RAPGEF2 ATG16L2 SAPCD2 LRPAP1 ARHGAP21 RIPK1 ILDR1 SMARCB1
CENPF APC TMEM217 PPP1R10 SLC4A1 STK11 ELF1 SYN1 PPP1R1A SYTL2 SOX9 MN1 NLGN4X CAMK2A PITPNC1 CABLES1 BRCA1 PACS1 APOBEC3B GPATCH2 CASKIN2 NCOR1 MAP4K1 INF2 SRSF10
DUOX1 NEBL MAP3K2 TEX2 RASGRP2 HSP90AB1 ORC1 BTK USP13 MCM9 SKP2 SRRM1 AGAP2 UHRF1 ATF7-NPFF CEP128 DCAF10 CUX1 SCAF1 OSBPL5 MICALL1 AURKB TWIST1 SLC27A2 PHF6
SCCPDH GABRB2 PLEKHG2 SLC18B1 RSF1 CTDP1 NELFA WDR74 PRDM2 ATF7 EYA1 BRD2 ERCC6 PLCG2 HBP1 CRYBG1 NUCKS1 RPS6 PRKACB LIMK2 PXN LARP1B ALS2 NF1 IQGAP2
CAMK2D CCDC120 SHROOM3 PLCB3 IFI16 U2SURP GPBP1L1 GRK7 KIF27 SHCBP1 PYGL GAS7 WDR62 SETX DUSP7 SPIN1 MKI67 PKP3 ARID4A TEP1 TRPV1 KIAA1217 LAG3 NCBP1 EPB41L4A
EIF1B CALD1 CBARP PTPDC1 MYOF EMSY ZFC3H1 PCM1 DAAM2 MYO9B IL2RA MIER1 WDR43 MYO3A AURKA IQGAP3 SUCO MTMR10 UBA1 PRR36 ARHGAP25 CHERP RAI14 PPP1R11 HMGXB4
PLEKHA3 PPP1R8 NFATC4 UVSSA TCOF1 CARD11 NOL8 RPL34 RAPGEF6 KCNN3 FNIP1 LYST MAP3K7 CDK12 ILK AANAT KANK1 HK2 LURAP1 PHF20 ATAD2 CCDC86 GIT2 ATXN7L2 KIF16B
LMO7 SPEG PRKD1 SKI DENND4C SETD1A SIK2 PRM2 TNIK CGB5 BMI1 CHD8 ASPM PITPNM2 TGFB1I1 RPL15 SYMPK CDC26 CFL1 CLK4 ORAI1 REM2 MAP2 RBM34 WNK1
SUPT16H FBXO41 POU5F1 TRA2A CAMKK1 MTF2 HCN4 EIF4G1 MPHOSPH8 RBM15B RNF157 ESR2 BMAL1 HERC2 KRAS ELOA TESK2 SHKBP1 MINK1 PFKFB2 MARK3 AR GARRE1 APP SLC6A15
PAK6 SPTBN1 NLGN2 DCUN1D5 DSN1 DENND5B MATR3 UBR5 EPS8L2 TRPC1 GAB3 AICDA RYR2 BMP2K KMT2B NCAPH PDS5B TAF15 NDEL1 THOP1 RSBN1 EPS15L1 DLG5 TBC1D4 LDB1
DENND4A SLF2 STK3 CCDC88A TACSTD2 KDM5A KIF23 ARHGAP39 PDE12 RASSF1 GAB2 TRPS1 KIF2C TP53BP1 PFAS KRI1 PPP1R1B MYD88 MBD4 PPP1R12A SENP7 IRAG1 ESR1 CCNY BCOR
ALOX5 IBTK NOLC1 ETV5 POM121C SLC38A1 FRMD4B GEMIN5 CTDSPL2 MAST2 CDCA8 PIGB SIAH1 RASGRF1 KMT2A CDK16 CEP170 HEATR3 WASHC2A FAM76B OTOP3 WDR26 JMJD6 STIM1 BDP1
DMXL2 PAK3 ZNF609 DMAP1 CREBZF FOXP4 CLK1 MYBBP1A SLC4A4 SRRM2 ADCYAP1R1 URI1 TFB1M SBSPON AKAP9 MTMR14 TTC39B WNK4 CDK14 ADGRG7 NGEF HSD17B11 CHORDC1 ANKRD33B CCPG1
GTF3C2 UCKL1 MSX2 GLI3 MYO1F SMARCA4 ARHGAP20 SIK1 MSANTD4 MVD KCNK3 HUWE1 RUVBL2 NOP56 TNNI3 SASH1 GTSE1 LIMK1 SUPT6H PDE10A DRD4 SCN7A DAPK3 TTF1 PPP2R5C
FOXP1 NRIP1 LDB3 NES FHIP1B ASXL2 POU2F1 DSP CDK17 GATA3 PLEKHG3 SPN CLDN5 SGO2 MYOM1 AURKC RECQL4 KIF20B IRF2BPL PRKD2 CGNL1 FOSL2 IRS2 SYNE2 GPBP1
NADK CTR9 EOMES SACK1H SETD2 ARHGAP9 ZNF444 IRS4 CCDC138 JADE2 ATP1A1 GRWD1 DUSP9 CTPS1 GATA2 SP100 LRCH4 PRPF19 PCF11 RABEP1 PKD2 ATOSB SECISBP2L PRP4K IL1A
SH2D3A STARD13 TBC1D30 IRAG2 CRACD MLXIPL ARHGAP27 CDCA7 RAPGEF1 ZC3H13 TRAK1 METAP2 DEPDC5 PYGB ZNF561 PRICKLE3 WBP1 UBR1 GNA13 RAB11FIP5 RHBDF2 ARHGAP11A PLXNB1 EIF1 TCF20
ZBTB44 KNL1 ZNF337 GRIN1 ACTL8 HEXIM1 TNS3 HIRA YTHDC1 CASKIN1 KSR1 SGIP1 ARHGAP35 GPR161 MARK4 SF3B1 CIC DNAJC8 PPP1R12B DMXL1 P2RY2 DNPEP LYSMD4 SHTN1 WDR4
PPIP5K2 OSBPL3 KLC2 EXD2 GOLGA3 MCOLN2 P3H3 KIF1C SLX9 PROM2 PDE3B NOP2 P4HA1 KIF13B STAR ERBB2 LLGL2 BAG6 PRICKLE1 PPP1R1C GPR15 VTN INTS3 ZC3H18 SAP30L
KSR2 RASAL2 NSD2 GRIK1 IRS1 CDK11B ATRX KIF2A ZC3H11B EMD HEPH UBR4 BRD1 NET1 KCTD8 KCNH2 ETV1 PLEKHA6 ZNF106 ZMYM4 PRKD3 STK4 CGB8 RALGAPA2 RPL13
ABLIM3 FRYL CDK9 CDR2L KCNJ1 POU2F3 PHF3 ADRB1 PAK4 WDR44 PRPF38B CLK3 BRAF PCNX1 MICAL3 PDE4D TRIM17 DR1 KCNJ13 ARHGEF17 FAM47A RALA FKBP15 AEBP2 CRYBG3
CDC25A NEDD9 SRSF11 FAM131B LIMCH1 MYBL1 KCNAB1 S1PR1 RNF19A MAP7D3 ORC3 INCENP SMARCC2 NCOR2 BCL2L11 CCAR2 SCAP FHOD1 DLC1 MYOM3 WRNIP1 EHBP1L1 RASGRP3 KMT2D ARHGEF5
PTPN22 MUC16 CNOT12 ZC3HAV1 TOP2A DDX54 CDC25B MEX3C THEMIS2 ABCG2 SELENON MACF1 POM121 COL16A1 TOP2B PABIR2 ZC3H11A VASP PYGO2 PPP1R13L WDR81 CFTR MTUS1 C2CD2 GALNT5
TBC1D1 ITGB1BP1 CCNF ALKBH5 MYO7B GPR174 PRKCA ASH1L ZNF562 NOXA1 RNFT2 BNC1 TIAM2 FAM13A SRSF2 BAHD1 ATL2 HNRNPU NHSL3 TIAM1 HELLS RASGRF2 CCM2L CDC42BPA PRPF40A
CASP9 SRBD1 NUDC MORC3 NFATC1 DGAT1 KCNJ16 STK11IP CDCA2 CLK2 MEPCE TOR4A SLC8B1 IER2 PTPN12 VPS13C GLI1 PLEC PRRT3 CHN2 SON NHS PAPOLG ANKRD2 RAP1A
KIF4A NDRG2 HLCS EP400 TSPYL2 PANK2 RIPOR2 KAT6A TBX21 ANO6 NEO1 PIK3R4 SALL3 KDM3B TMEM169 OSBPL10 PIP5K1C FHOD3 PLCL2 CDK18 CHKB MYO1E ZNF212 MARCKS CDC27
SRF LIN9 LRCH3 CCNYL1 KAT5 PIMREG SPAG9 RNF111 RASAL3 BRWD3 THOC5 LEMD2 DNTTIP1 KCNMB4 RGS18 TTN MAP4K4 MAST4 SIPA1L1 EDC3 DCLRE1A PHC3 LRRFIP1 TXNRD3 RASSF4
RTN4 TP53RK CA9 TRA2B RPTOR KDM5C PHACTR4 CTNNB1 PIANP RFX5 DLGAP4 PAK5 H2BC3 TRPC6 IGF2R YJU2B PLCL1 ARHGEF26 TH ATXN1 ZNF518A PATJ TUSC2 CDKN1A MYBPC3
F11R GPATCH8 ADD2 HEXD

Kinase: MRCKA (CDC42 binding protein kinase alpha)
